# protein export from nucleus

Organism: Homo sapiens
Source: Harmonizome dataset GO Biological Process Annotations 2015
Set type: biological process

The directed movement of a protein from the nucleus into the cytoplasm. (Gene Ontology, GO_0006611)

Genes (26):
- AHCYL1 (adenosylhomocysteinase like 1)
- CALR (calreticulin)
- CCHCR1 (coiled-coil alpha-helical rod protein 1)
- CHP1 (calcineurin like EF-hand protein 1)
- CSE1L (chromosome segregation 1 like)
- DUSP16 (dual specificity phosphatase 16)
- EGR2 (early growth response 2)
- EIF5A (eukaryotic translation initiation factor 5A)
- GSK3B (glycogen synthase kinase 3 beta)
- HSPA9 (heat shock protein family A (Hsp70) member 9)
- NUP214 (nucleoporin 214)
- NUP42 (nucleoporin 42)
- NUTF2 (nuclear transport factor 2)
- NXT1 (nuclear transport factor 2 like export factor 1)
- PKD1 (polycystin 1, transient receptor potential channel interacting)
- RAN (RAN, member RAS oncogene family)
- SMURF1 (SMAD specific E3 ubiquitin protein ligase 1)
- STRADA (STE20 related adaptor alpha)
- STRADB (STE20 related adaptor beta)
- STYX (serine/threonine/tyrosine interacting protein)
- TGFB1 (transforming growth factor beta 1)
- TPR (translocated promoter region, nuclear basket protein)
- XPO1 (exportin 1)
- XPO5 (exportin 5)
- XPO6 (exportin 6)
- XPO7 (exportin 7)

Link: http://amigo.geneontology.org/amigo/term/GO:0006611
